Organism: Homo sapiens
Source: Probes & Drugs

Targets (18):
- ACE2 (angiotensin converting enzyme 2): biochemical pActivity 5.21
- AMPC: biochemical pActivity 4.3
- BLM (BLM RecQ like helicase): biochemical pActivity 4.65
- BLVRB (biliverdin reductase B): biochemical pActivity 6.8
- CDK2 (cyclin dependent kinase 2): biochemical pActivity 4.62
- CHAT (choline O-acetyltransferase): biochemical pActivity 5.1
- FBXO3 (F-box protein 3): biochemical pActivity 4.8
- FFP: biochemical pActivity 4.85
- KMT2A (lysine methyltransferase 2A): biochemical pActivity 5.8
- KRAS (KRas proto-oncogene, GTPase): biochemical pActivity 5.77; cellular pActivity 6.22
- L3MBTL1 (L3MBTL histone methyl-lysine binding protein 1): biochemical pActivity 5.5
- MEN1 (menin 1): biochemical pActivity 5.8
- RECQL (RecQ like helicase): biochemical pActivity 4.55
- S: biochemical pActivity 5.21
- SBMC: biochemical pActivity 5.51
- TGR: biochemical pActivity 6.05
- THRB (thyroid hormone receptor beta): biochemical pActivity 4.62
- USP2 (ubiquitin specific peptidase 2): biochemical pActivity 4.95

Compound: Erythrosin b
